# Pulmonary arterial medial hypertrophy

Organism: Homo sapiens
Source: Human Phenotype Ontology gene annotations

Increase in mass of the tunica media of the arteries in the pulmonary circulation.

Genes with this phenotype in their diseases (2):
- BMPR2 (bone morphogenetic protein receptor type 2): pulmonary hypertension, primary, 1 (OMIM:178600, frequent)
- LIFR (LIF receptor subunit alpha): Stüve-Wiedemann syndrome 1 (OMIM:601559)

Identifier: HP:0004964
Synonyms: Hypertrophy of the pulmonary artery wall
Parent terms: is a Abnormal pulmonary artery morphology
